# RMI1

Organism: Homo sapiens
Source: miEAA, miRTarBase mature

microRNAs (21):
- hsa-miR-101-3p
- hsa-miR-1293
- hsa-miR-192-5p
- hsa-miR-193b-3p
- hsa-miR-215-5p
- hsa-miR-26b-5p
- hsa-miR-3127-5p
- hsa-miR-3187-3p
- hsa-miR-3934-3p
- hsa-miR-4269
- hsa-miR-4483
- hsa-miR-4514
- hsa-miR-4524b-3p
- hsa-miR-4529-5p
- hsa-miR-4645-3p
- hsa-miR-4692
- hsa-miR-4742-5p
- hsa-miR-624-5p
- hsa-miR-6715b-5p
- hsa-miR-6823-5p
- hsa-miR-6854-5p
